# Diltiazem

Organism: Homo sapiens
Source: Harmonizome dataset HMDB Metabolites of Enzymes
Set type: metabolite
Association: protein-metabolite associations by manual literature curation
Measurement: association by literature curation

A 5-[2-(dimethylamino)ethyl]-2-(4-methoxyphenyl)-4-oxo-2,3,4,5-tetrahydro-1,5-benzothiazepin-3-yl acetate in which both stereocentres have S configuration. A calcium-channel blocker and vasodilator, it is used as the hydrochloride in the management of angina pectoris and hypertension. (Chemical Entities of Biological Interest Ontology, CHEBI_101278)

Genes (9):
- CYP2C19 (cytochrome P450 family 2 subfamily C member 19)
- ABCB1 (ATP binding cassette subfamily B member 1)
- CYP2D6 (cytochrome P450 family 2 subfamily D member 6 (gene/pseudogene))
- CYP3A7 (cytochrome P450 family 3 subfamily A member 7)
- CACNG1 (calcium voltage-gated channel auxiliary subunit gamma 1)
- CYP2C8 (cytochrome P450 family 2 subfamily C member 8)
- CYP3A4 (cytochrome P450 family 3 subfamily A member 4)
- CYP3A5 (cytochrome P450 family 3 subfamily A member 5)
- CYP2C9 (cytochrome P450 family 2 subfamily C member 9)

Link: http://www.hmdb.ca/metabolites/HMDB14487
